# Glaucoma iridogoniodysgenesia

Organism: Homo sapiens
Source: Enrichr library Rare Diseases GeneRIF ARCHS4 Predictions
Set type: genes associated with a disease
Resource: https://www.ncbi.nlm.nih.gov/gene/about-generif

Genes (200):
PFKFB3, GRN, ITPRIPL2, TGFBR2, SELENON, CD248, FSTL1, LGALS1, LTBP2, CDC50A, NAGLU, SPHK1, MXRA8, NFE2L1, MRC2, TFE3, LAMP1, OSMR, TGFBI, ATP13A3, CLIC4, INF2, GRINA, TNIP1, SPARC,
ECE1, NDST1, COL1A1, EMILIN1, NUCB1, CAPN2, GNG12, PLOD1, NOTCH2, EPAS1, CTNNA1, TGOLN2, HDLBP, CYFIP1, LATS2, ITGB1, EXT1, TAGLN, TMEM127, ENG, DDR2, IGF2R, IL13RA1, PXDC1, PRRX1,
TLN1, PDCD1LG2, CEBPB, SHC1, SLC12A4, HEG1, ATP2B4, TUBB6, APLP2, COPZ2, SLC39A7, IGFBP4, SLC39A13, SIRPA, H6PD, ITGB5, MYOF, CKAP4, FKBP10, SASH1, COL6A1, SNX9, GAS6, C1S, SNX33,
LAMA4, PLEKHM2, MVP, CHMP4B, LMNA, MGAT1, CHPF2, KANK2, COL4A2, CAVIN1, SPSB1, FLNA, CNOT12, SYDE1, IL6ST, FOSL2, CD151, MMP14, FN1, MYO1C, TIMP2, CREB3L1, NTN4, TPM4, LRRC32,
ZSWIM8, NEK7, RRAS, EVC, ADAMTS2, IER3, CALD1, CRTAP, GPR107, RHOC, LRP1, MAPKAPK2, RAB11FIP5, SEC24D, FNDC3B, FRMD6, PDGFRB, FAM20C, FBN1, TNS3, PICALM, TBC1D2B, ADGRA2, NIBAN2, ITGAV,
SEC61A1, EMP1, MYH9, MYL9, TRAM2, CDC42BPB, LRP10, RRBP1, TMBIM1, LAMC1, METRNL, LAMB1, ANO6, EHD4, THBS1, NBL1, MICAL2, ANXA5, DAB2, DRAM1, HTRA1, PXDN, GNS, PLXNB2, LAMB2,
TAOK2, COL5A2, ACTN1, CAST, WDR1, EFEMP2, KIF13A, PPARD, IGFBP7, COL6A2, PARVA, ARHGEF17, COL6A3, VASN, FKBP9, CRIM1, RCN3, EHD2, LIMA1, PALM2AKAP2, COL5A1, KIRREL1, ARHGEF11, CCDC80, CD81,
CAPNS1, JCAD, BMP1, ARHGAP31, LOXL2, ISY1-RAB43, LASP1, COL12A1, TSPAN4, SDF4, TRIP10, PVR, SBNO2, ADAM9, COL16A1, LMO7, C1R, NID1, PLXND1, MMP2, SH3PXD2A, ZDHHC5, SERPINH1, FURIN, TMEM63B
